GO term: positive regulation of phospholipid efflux
Species: Bos taurus
Database: Gene Ontology annotations
Description: Any process that activates or increases the frequency, rate or extent of phospholipid efflux.
Identifier: GO:1902995
Synonyms: positive regulation of phospholipid export; up regulation of phospholipid efflux; up regulation of phospholipid export; up-regulation of phospholipid efflux; up-regulation of phospholipid export; upregulation of phospholipid efflux
Parent terms: is a regulation of phospholipid efflux; is a positive regulation of phospholipid transport
Regulates: positively regulates phospholipid efflux
Aspect: biological process
Evidence codes: IEA electronic annotation; ISS sequence or structural similarity

Genes annotated directly (3):
- ABCA3 (ATP binding cassette subfamily A member 3): involved in, IEA
- APOE (apolipoprotein E): involved in, IEA
- APOA1 (apolipoprotein A1): involved in, IEA; ISS
